Transcriptional Regulation by MECP2
Rattus norvegicus, Reactome, Enrichment Map gene sets

Identifier: 10186891
Note: members projected from human orthologs

Genes (4):
- Hdac1 (histone deacetylase 1)
- Hdac2 (histone deacetylase 2)
- Lbr (lamin B receptor)
- Sin3a (SIN3 transcription regulator family member A)
